# Oculo digital syndrome

Organism: Homo sapiens
Source: Enrichr library Rare Diseases AutoRIF ARCHS4 Predictions
Set type: genes associated with a disease
Resource: https://amp.pharm.mssm.edu/geneshot/

Genes (200):
AADACL2, ABCA12, AC013461.1, ADGRF4, AHNAK2, ALOXE3, ALS2CL, AMOTL1, ANO1, ANXA8, ANXA8L1, AQP3, ARHGEF37, ARHGEF5, ASPRV1, ATP2A2, BAIAP2L1, BPIFC, C1orf116, CAPNS2, CAST, CBLC, CD9, CDC42BPG, CDH1,
CDH3, CDSN, CELSR1, CERS3, CH507-42P11.8, CLCA2, CLDN1, CLEC2A, CLTB, CLUH, CNOT12, COL17A1, COL7A1, CPEB2, CRYBG2, CSTA, CTNND1, CWH43, DAG1, DLG5, DMKN, DSC1, DSC2, DSC3, DSG1,
DSG3, DSP, DUOXA1, EIF4G1, ENDOU, EPPK1, ESRP2, EVPL, F11R, F3, FAM25G, FAT2, FERMT1, FGFBP1, FHIP1A, FLG, FLG2, FLNB, FZD6, GJB2, GJB3, GJB4, GJB5, GLTP, GPR87,
GRHL2, GRHL3, HAL, HR, IFFO2, IL20RB, IL37, IRF6, ITGA6, ITGB4, ITGB6, ITPKC, IVL, JAG2, JUP, KCTD11, KIAA1671, KIF13A, KIF1C, KLF5, KLK5, KLK7, KPLCE, KRT1, KRT14,
KRT15, KRT16, KRT17, KRT2, KRT5, KRT6A, KRT6B, KRT77, KRTDAP, LAD1, LAMA3, LAMB3, LAMC2, LCE1C, LCE1E, LCE2B, LCE2D, LCE5A, LCE6A, LGALS7, LGALS7B, LORICRIN, LSR, LYPD3, MFN2,
MICALL1, MST1R, MYO1B, MYO5B, NCCRP1, NDRG1, NECTIN1, NECTIN4, NFE2L1, NHSL3, PACSIN3, PERP, PKP1, PKP3, PLA2G4F, PLCH2, PLEKHG3, PNLIPRP3, POF1B, PPL, PPP1R13L, PROM2, PRSS22, PSAPL1, PTGFRN,
PTHLH, PTPRK, RAB25, RAD23B, RARG, RHOD, RIPK4, RXRA, S100A14, SACK1B, SACK1C, SACK1G, SACK1H, SBSN, SCEL, SDC1, SEC14L2, SEMA3F, SEMA4B, SERINC2, SERPINA12, SERPINB13, SERPINB5, SFN, SH3PXD2A,
SH3RF2, SIK1, SLC20A2, SLC7A5, SLK, SNX33, SPINT1, ST6GALNAC2, STK24, SVIL, TACC2, TACSTD2, TANC1, TINAGL1, TMEM45A, TNS4, TP63, TRIM29, UPF1, URB1, WFDC5, XG, YBX3, ZDHHC5, ZNF750
